Hepatocellular Adenoma
Homo sapiens, Enrichr library DisGeNET

Set type: genes associated with a disease
Resource: https://www.disgenet.org

Genes (53):
- A2M (alpha-2-macroglobulin)
- AKT1 (AKT serine/threonine kinase 1)
- ALDH3A1 (aldehyde dehydrogenase 3 family member A1)
- AOC1 (amine oxidase copper containing 1)
- APC (APC regulator of Wnt signaling pathway)
- CARM1 (coactivator associated arginine methyltransferase 1)
- CDKN1B (cyclin dependent kinase inhibitor 1B)
- CDKN2A (cyclin dependent kinase inhibitor 2A)
- CRP (C-reactive protein)
- CTNNB1 (catenin beta 1)
- CYP1B1 (cytochrome P450 family 1 subfamily B member 1)
- EGF (epidermal growth factor)
- FABP1 (fatty acid binding protein 1)
- FRK (fyn related Src family tyrosine kinase)
- FXN (frataxin)
- G6PC1 (glucose-6-phosphatase catalytic subunit 1)
- GFAP (glial fibrillary acidic protein)
- GLUL (glutamate-ammonia ligase)
- GNE (glucosamine (UDP-N-acetyl)-2-epimerase/N-acetylmannosamine kinase)
- GOT2 (glutamic-oxaloacetic transaminase 2)
- GPC3 (glypican 3)
- HNF1A (HNF1 homeobox A)
- HP (haptoglobin)
- HRAS (HRas proto-oncogene, GTPase)
- IGF2R (insulin like growth factor 2 receptor)
- IL1RN (interleukin 1 receptor antagonist)
- IL6ST (interleukin 6 cytokine family signal transducer)
- KRAS (KRas proto-oncogene, GTPase)
- LATS1 (large tumor suppressor kinase 1)
- LGR5 (leucine rich repeat containing G protein-coupled receptor 5)
- LRPPRC (leucine rich pentatricopeptide repeat containing)
- MAP3K8 (mitogen-activated protein kinase kinase kinase 8)
- MLXIPL (MLX interacting protein like)
- MTOR (mechanistic target of rapamycin kinase)
- NR1I3 (nuclear receptor subfamily 1 group I member 3)
- PDGFC (platelet derived growth factor C)
- PTEN (phosphatase and tensin homolog)
- PTPN11 (protein tyrosine phosphatase non-receptor type 11)
- PYGL (glycogen phosphorylase L)
- SAA1 (serum amyloid A1)
- SAA2 (serum amyloid A2)
- SAA@
- SHBG (sex hormone binding globulin)
- SLC37A4 (solute carrier family 37 member 4)
- SREBF1 (sterol regulatory element binding transcription factor 1)
- SSTR2 (somatostatin receptor 2)
- STAT3 (signal transducer and activator of transcription 3)
- TCF7 (transcription factor 7)
- TERT (telomerase reverse transcriptase)
- TMEM70 (transmembrane protein 70)
- TP53 (tumor protein p53)
- UBE2E2 (ubiquitin conjugating enzyme E2 E2)
- UGT2B7 (UDP glucuronosyltransferase family 2 member B7)
